# ACAUUAC

Organism: Rattus norvegicus
Source: miEAA, miRBase Seed family mature

microRNAs (1):
rno-miR-323-3p
